Organism: Mus musculus
Source: MSigDB 2026.2.Mm, GO biological process

Members (132):
- Adam10 (a disintegrin and metallopeptidase domain 10)
- Adam17 (a disintegrin and metallopeptidase domain 17)
- AI182371 (expressed sequence AI182371)
- Aif1 (allograft inflammatory factor 1)
- Akirin1 (akirin 1)
- Ano6 (anoctamin 6)
- App (amyloid beta precursor protein)
- Bst1 (bone marrow stromal cell antigen 1)
- C1qbp (complement component 1, q subcomponent binding protein)
- C3ar1 (complement component 3a receptor 1)
- C5ar1 (complement component 5a receptor 1)
- C5ar2 (complement component 5a receptor 2)
- Calr (calreticulin)
- Camk1d (calcium/calmodulin-dependent protein kinase ID)
- Ccl1 (C-C motif chemokine ligand 1)
- Ccl19 (C-C motif chemokine ligand 19)
- Ccl2 (C-C motif chemokine ligand 2)
- Ccl21a (C-C motif chemokine ligand 21 (serine))
- Ccl21b (C-C motif chemokine ligand 21B (leucine))
- Ccl27a (C-C motif chemokine ligand 27A)
- Ccl3 (C-C motif chemokine ligand 3)
- Ccl5 (C-C motif chemokine ligand 5)
- Ccl7 (C-C motif chemokine ligand 7)
- Ccn3 (cellular communication network factor 3)
- Ccr1 (C-C motif chemokine receptor 1)
- Ccr1l1 (C-C motif chemokine receptor 1 like 1)
- Ccr2 (C-C motif chemokine receptor 2)
- Ccr6 (C-C motif chemokine receptor 6)
- Ccr7 (C-C motif chemokine receptor 7)
- Cd74 (CD74 antigen (invariant polypeptide of major histocompatibility complex, class II antigen-associated))
- Cmklr1 (chemerin chemokine-like receptor 1)
- Creb3 (cAMP responsive element binding protein 3)
- Csf1 (colony stimulating factor 1 (macrophage))
- Csf1r (colony stimulating factor 1 receptor)
- Cx3cl1 (C-X3-C motif chemokine ligand 1)
- Cx3cr1 (C-X3-C motif chemokine receptor 1)
- Cxcl10 (C-X-C motif chemokine ligand 10)
- Cxcl12 (C-X-C motif chemokine ligand 12)
- Cxcl13 (C-X-C motif chemokine ligand 13)
- Cxcl14 (C-X-C motif chemokine ligand 14)
- Cxcl17 (C-X-C motif chemokine ligand 17)
- Cxcr2 (C-X-C motif chemokine receptor 2)
- Cyp19a1 (cytochrome P450, family 19, subfamily a, polypeptide 1)
- Dapk2 (death-associated protein kinase 2)
- Defb25 (defensin beta 25)
- Dnm1l (dynamin 1-like)
- Dpp4 (dipeptidylpeptidase 4)
- Dusp1 (dual specificity phosphatase 1)
- Dysf (dysferlin)
- Edn1 (endothelin 1)
- Edn2 (endothelin 2)
- Edn3 (endothelin 3)
- Ednra (endothelin receptor type A)
- F2rl1 (F2R like trypsin receptor 1)
- F7 (coagulation factor VII)
- Fpr2 (formyl peptide receptor 2)
- Gas6 (growth arrest specific 6)
- Gpr18 (G protein-coupled receptor 18)
- Gpsm3 (G-protein signalling modulator 3 (AGS3-like, C. elegans))
- Grem1 (gremlin 1, DAN family BMP antagonist)
- Hc (hemolytic complement)
- Hmgb1 (high mobility group box 1)
- Il12a (interleukin 12a)
- Il1b (interleukin 1 beta)
- Il23a (interleukin 23, alpha subunit p19)
- Il34 (interleukin 34)
- Il4 (interleukin 4)
- Jam3 (junction adhesion molecule 3)
- Klrk1 (killer cell lectin-like receptor subfamily K, member 1)
- Lbp (lipopolysaccharide binding protein)
- Lgmn (legumain)
- Lyn (Lyn proto-oncogene, Src family tyrosine kinase)
- Mapk1 (mitogen-activated protein kinase 1)
- Mapk3 (mitogen-activated protein kinase 3)
- Mcu (mitochondrial calcium uniporter)
- Mdk (midkine)
- Mif (macrophage migration inhibitory factor (glycosylation-inhibiting factor))
- Mmp28 (matrix metallopeptidase 28 (epilysin))
- Mospd2 (motile sperm domain containing 2)
- Mpp1 (membrane protein, palmitoylated)
- Mst1 (macrophage stimulating 1 (hepatocyte growth factor-like))
- Mstn (myostatin)
- Mtus1 (mitochondrial tumor suppressor 1)
- Myo1f (myosin IF)
- Nbl1 (NBL1, DAN family BMP antagonist)
- Nckap1l (NCK associated protein 1 like)
- Nedd9 (neural precursor cell expressed, developmentally down-regulated gene 9)
- Ninj1 (ninjurin 1)
- Nod2 (nucleotide-binding oligomerization domain containing 2)
- Oxsr1 (oxidative-stress responsive 1)
- Padi2 (peptidyl arginine deiminase, type II)
- Perp (PERP, TP53 apoptosis effector)
- Pgf (placental growth factor)
- Pla2g7 (phospholipase A2, group VII (platelet-activating factor acetylhydrolase, plasma))
- Ppbp (pro-platelet basic protein)
- Ptk2 (PTK2 protein tyrosine kinase 2)
- Ptk2b (PTK2 protein tyrosine kinase 2 beta)
- Ptn (pleiotrophin)
- Ptprj (protein tyrosine phosphatase receptor type J)
- Rac1 (Rac family small GTPase 1)
- Rac2 (Rac family small GTPase 2)
- Rarres2 (retinoic acid receptor responder (tazarotene induced) 2)
- Rin3 (Ras and Rab interactor 3)
- Ripor2 (RHO family interacting cell polarization regulator 2)
- S100a14 (S100 calcium binding protein A14)
- Sell (selectin, lymphocyte)
- Serpine1 (serine (or cysteine) peptidase inhibitor, clade E, member 1)
- Slamf1 (signaling lymphocytic activation molecule family member 1)
- Slamf8 (SLAM family member 8)
- Slc8b1 (solute carrier family 8 (sodium/lithium/calcium exchanger), member B1)
- Slit2 (slit guidance ligand 2)
- Spi1 (Spi-1 proto-oncogene)
- Stap1 (signal transducing adaptor family member 1)
- Stk39 (serine/threonine kinase 39)
- Swap70 (SWA-70 protein)
- Thbs1 (thrombospondin 1)
- Thbs4 (thrombospondin 4)
- Tirap (toll-interleukin 1 receptor (TIR) domain-containing adaptor protein)
- Tmem102 (transmembrane protein 102)
- Tnfaip6 (tumor necrosis factor alpha induced protein 6)
- Tnfsf14 (tumor necrosis factor (ligand) superfamily, member 14)
- Tnfsf18 (tumor necrosis factor (ligand) superfamily, member 18)
- Trem1 (triggering receptor expressed on myeloid cells 1)
- Trpv4 (transient receptor potential cation channel, subfamily V, member 4)
- Vegfa (vascular endothelial growth factor A)
- Vegfb (vascular endothelial growth factor B)
- Vegfc (vascular endothelial growth factor C)
- Vegfd (vascular endothelial growth factor D)
- Wnk1 (WNK lysine deficient protein kinase 1)
- Wnt5a (WNT family member 5A)
- Xcl1 (chemokine (C motif) ligand 1)
- Zfp580 (zinc finger protein 580)

Gene set: GOBP_REGULATION_OF_LEUKOCYTE_CHEMOTAXIS
regulation of leukocyte chemotaxis
Exact source: GO:0002688
